GO term: lactose catabolic process
Species: Canis lupus familiaris
Database: Gene Ontology annotations
Description: The chemical reactions and pathways resulting in the breakdown of lactose, the disaccharide galactopyranosyl-glucose.
Identifier: GO:0005990
Synonyms: lactose breakdown; lactose catabolism; lactose degradation
Parent terms: is a lactose metabolic process; is a disaccharide catabolic process
Aspect: biological process
Evidence codes: IBA biological aspect of ancestor; IEA electronic annotation

Genes annotated directly (1):
- LCT (lactase): involved in, IBA; IEA
